Set: epstein-barr virus infection
Species: Homo sapiens
Database: Harmonizome dataset GAD Gene-Disease Associations
Description: Infection with human herpesvirus 4 (HERPESVIRUS 4, HUMAN); which may facilitate the development of various lymphoproliferative disorders. These include BURKITT LYMPHOMA (African type), INFECTIOUS MONONUCLEOSIS, and oral hairy leukoplakia (LEUKOPLAKIA, HAIRY).. A Herpesviridae infectious disease that results_in infection, has_agent Human herpesvirus 4, which is transmitted_by contact with the saliva. (Experimental Factor Ontology, EFO_0000769)
Set type: disease
Association: gene-disease associations curated from genetic association studies
Measurement: genetic association by data aggregation from genome-wide association and other genetic association studies

Genes (1):
- IL10 (interleukin 10)
